Organism: Mus musculus
Source: miEAA, miRTarBase mature

microRNAs (3):
- mmu-miR-547-3p
- mmu-miR-706
- mmu-miR-539-5p

microRNA set: Zfp42
